GO term: histone H4K5ac reader activity
Species: Mus musculus
Database: Gene Ontology annotations
Description: A histone reader that recognizes a histone H4 acetylated at lysine 5.
Identifier: GO:0140012
Parent terms: is a histone H4 reader activity
Aspect: molecular function
Evidence codes: ISO sequence orthology; ISS sequence or structural similarity

Genes annotated directly (1):
- Brd2 (bromodomain containing 2): enables, ISS; ISO
